GO term: tRNA (guanine(18)-2'-O-ribose)-methyltransferase activity
Species: Sus scrofa
Database: Gene Ontology annotations
Description: Catalysis of the reaction: S-adenosyl-L-methionine + guanosine 18 in tRNA= S-adenosyl-L-homocysteine + 2'-O-methylguanosine 18 in tRNA + H+.
Identifier: GO:0141100
Synonyms: tRNA (guanine(18)-2'-O-)-methyltransferase activity; tRNA (guanosine(18)-2'-O)-methyltransferase activity
Parent terms: is a tRNA (guanine) methyltransferase activity
Aspect: molecular function
Evidence codes: IEA electronic annotation

Genes annotated directly (1):
- TARBP1 (TAR (HIV-1) RNA binding protein 1): enables, IEA
